# GO0007062 sister chromatid cohesion

Organism: Mus musculus
Source: miEAA, miRWalk GO mature

microRNAs (6):
mmu-miR-124-3p mmu-miR-136-5p mmu-miR-223-3p mmu-miR-25-3p mmu-miR-324-3p mmu-miR-9-5p
